Organism: Homo sapiens
Source: Harmonizome dataset GO Biological Process Annotations 2025
Set type: biological process
Association: gene-biological process associations from curated gene annotations
Measurement: association by literature curation

Genes (9):
- DNAJC17 (DnaJ heat shock protein family (Hsp40) member C17)
- DYRK3 (dual specificity tyrosine phosphorylation regulated kinase 3)
- FAF2 (Fas associated factor family member 2)
- KIF5B (kinesin family member 5B)
- KLC1 (kinesin light chain 1)
- TFIP11 (tuftelin interacting protein 11)
- TRIM21 (tripartite motif containing 21)
- VCP (valosin containing protein)
- ZFAND1 (zinc finger AN1-type containing 1)

Set: protein-RNA complex disassembly
Link: http://amigo.geneontology.org/amigo/term/GO:0032988
